Organism: Sus scrofa
Source: TISSUES (Jensen lab), experiments channel; confidence from 1 to 5 (part 2 of 3)
Aspect: BrendaTissueOBO

Genes annotated directly: confidence 0, Array, continued:
TBCCD1, TBK1, TBX15, TBX19, TCAF1, TCAP, TCEAL4, TCF15, TCF21, TCF23, TCFL5, TCHHL1, TCHP, TCP11L2, TDRD1, TDRD12, TEFM, TELO2, TENT5B, TESK2, TEX14, TEX2, TEX30, TEX9, TFCP2L1,
TFDP1, TFE3, TFEC, TFPI2, TFPT, TFR2, TG, TGDS, TGFB1, TGFB2, TGFBR3, TGM3, TGS1, THAP3, THAP4, THAP5, THAP6, THAP7, THAP9, THBD, THBS2, THEMIS, THNSL1, THSD7A, THTPA,
THYN1, TIAM1, TICRR, TIFA, TIMELESS, TIMM10B, TIMM22, TIMM29, TIMM8B, TINAGL1, TIPE3, TJAP1, TJP2, TKTL2, TLCD1, TLCD3B, TLE2, TLK2, TLL1, TLL2, TLN2, TLNRD1, TLR6, TM4SF1, TM4SF18,
TM6SF1, TMA16, TMC4, TMCC2, TMED3, TMED5, TMEM101, TMEM102, TMEM106A, TMEM109, TMEM115, TMEM116, TMEM126B, TMEM129, TMEM132B, TMEM139, TMEM140, TMEM145, TMEM150C, TMEM151B, TMEM158, TMEM160, TMEM163, TMEM168, TMEM185A,
TMEM201, TMEM213, TMEM222, TMEM234, TMEM237, TMEM239, TMEM242, TMEM252, TMEM26, TMEM273, TMEM42, TMEM51, TMEM52, TMEM63A, TMEM65, TMEM67, TMEM79, TMEM98, TMPRSS2, TMTC4, TMUB2, TNF, TNFRSF12A, TNFRSF17, TNFRSF19,
TNFRSF1A, TNFRSF4, TNFRSF9, TNFSF11, TNFSF12, TNFSF13B, TNFSF15, TNK2, TNNI1, TNNT2, TNS2, TNXB, TOE1, TOMM20L, TOMM40, TOMM7, TOP3B, TOPORS, TOR1AIP2, TOR2A, TOR4A, TP53BP2, TPBG, TPK1, TPRG1L,
TPST2, TPT1, TRABD, TRAF2, TRAF3IP2, TRAF3IP3, TRAF7, TRAFD1, TRAPPC11, TRAPPC12, TRAPPC14, TRAPPC2B, TRDN, TREM1, TREX2, TRIB3, TRIM15, TRIM21, TRIM35, TRIM4, TRIM40, TRIM41, TRIM44, TRIM62, TRIM65,
TRIM66, TRIM68, TRIM7, TRIM72, TRIO, TRMO, TRMT10B, TRMT1L, TRMT2B, TRMT61B, TRMT9B, TRMU, TRNT1, TRPC3, TRPC4, TRPM6, TRPV2, TRPV5, TRUB2, TSC2, TSEN2, TSHZ1, TSPAN12, TSPAN13, TSPAN2,
TSPAN33, TSPAN7, TSPAN9, TSPO, TSPO2, TSR2, TSR3, TSTD1, TSTD3, TTBK2, TTC23, TTC24, TTC27, TTC38, TTC39B, TTC4, TTC5, TTC7A, TTC9, TTC9B, TTF1, TTL, TTLL3, TTLL7, TTR,
TUB, TUBA8, TUBB2B, TUBE1, TUBGCP2, TUBGCP4, TUBGCP5, TUBGCP6, TUFM, TUFT1, TUSC1, TXK, TXNDC17, TXNL4A, TXNRD3, TYW1, TYW5, UBA7, UBAC2, UBE2B, UBE2G2, UBE2J2, UBE2L6, UBE2V1, UBE3A,
UBIAD1, UBN1, UBTD1, UBXN2A, UBXN8, UCK1, UCP3, UFSP2, ULK2, UNC13D, UNC45A, UNC50, UNC80, UPB1, UPF2, UPK2, UPTI, URB2, URM1, UROD, USB1, USF2, USP11, USP13, USP2,
USP21, USP28, USP35, USP36, USP47, USP49, USP5, USP54, UST, UTF1, UTP15, UTP18, UTP6, UTS2, UXT, VAMP1, VANGL1, VANGL2, VASH2, VAV2, VAV3, VCAN, VCF1, VDAC1, VEGFD,
VENTX, VGLL4, VILL, VIPAS39, VLDLR, VPS11, VPS16, VPS18, VPS26C, VPS37D, VPS52, VPS8, VRK2, VRK3, VSTM4, VSX2, VTI1B, VWA2, VWF, WAP, WDFY3, WDR11, WDR3, WDR31, WDR33,
WDR35, WDR37, WDR38, WDR45, WDR46, WDR6, WDR81, WDR87, WFDC3, WFDC5, WIPF3, WIPI1, WIPI2, WNK2, WNT1, WNT2B, WNT4, WNT5B, WNT7A, WNT9B, WRAP53, WRAP73, WRNIP1, WWC1, XCR1,
XIRP2, XKR4, XKRX, XPA, XRCC1, XRCC2, XRCC3, XRCC6, XRRA1, XYLB, YBX2, YDJC, YEATS4, YKT6, YTHDC2, ZAN, ZAP70, ZBTB1, ZBTB10, ZBTB16, ZBTB18, ZBTB2, ZBTB24, ZBTB26, ZBTB37,
ZBTB48, ZBTB7B, ZC2HC1A, ZC3H12C, ZC3H3, ZC3H4, ZC3H6, ZC3HC1, ZCCHC4, ZCCHC8, ZDHHC15, ZDHHC18, ZDHHC2, ZDHHC23, ZDHHC7, ZEB1, ZER1, ZFP1, ZFP92, ZFPM2, ZFYVE26, ZFYVE27, ZFYVE9, ZGRF1, ZIC3,
ZKSCAN8, ZMAT3, ZMAT5, ZNF143, ZNF146, ZNF174, ZNF175, ZNF18, ZNF182, ZNF184, ZNF2, ZNF215, ZNF23, ZNF235, ZNF239, ZNF250, ZNF26, ZNF268, ZNF274, ZNF276, ZNF277, ZNF283, ZNF287, ZNF335, ZNF34,
ZNF346, ZNF354B, ZNF365, ZNF367, ZNF385A, ZNF395, ZNF410, ZNF423, ZNF436, ZNF438, ZNF449, ZNF45, ZNF451, ZNF462, ZNF467, ZNF48, ZNF512, ZNF514, ZNF516, ZNF518A, ZNF536, ZNF541, ZNF572, ZNF582, ZNF584,
ZNF606, ZNF622, ZNF624, ZNF629, ZNF646, ZNF648, ZNF655, ZNF671, ZNF674, ZNF684, ZNF687, ZNF697, ZNF7, ZNF711, ZNF76, ZNF770, ZNF777, ZNF787, ZNF79, ZNF792, ZNF81, ZNF839, ZNG1, ZNHIT6, ZP3,
ZRANB3, ZSCAN12, ZSCAN20, ZSWIM5, ZSWIM6, ZSWIM8, ZSWIM9, ZUP1, ZW10

Genes annotated directly: confidence 2, Array (1084):
ELOVL5 STX16-NPEPL1 CAPZB COX5A MEAF6 ATP6V0E1 EIF4A1 ERCC3 CTSC EIF4EBP2 H2AC12 TSC22D3 RASSF2 CNOT9 FYCO1 LOC102165761 TNKS2 RFX7 WASHC5 VCAM1 GATAD2B LCLAT1 IGFBP5 RPN1 NARS1
LOC100624648 TM4SF20 DEK TXNRD1 PLD3 CLCA4 TUT4 SRPK1 ATP2B1 GRK3 ATP5MC1 AGER GPM6B MLF2 CNOT8 UBE2J1 ANAPC1 ACE2 TLR3 ATP8A1 C9 NISCH ARL6IP1 ITPA BSG
TRIP12 NUP50 USP3 FOXO1 GMFB PFKP FOXN3 PICALM TMEM45A HUWE1 PDE4D RPS18 HDAC1 APP CD55 ARHGAP35 UBN2 CNOT2 NKTR PLCB4 FTL EZR SRSF1 PGRMC2 PLPP3
CBX3 LOC102164863 BRAF RAB1A TIMP2 LOC100737113 NIBAN1 H3-3A FYN SEPTIN7 VPS4B RPL34 VPS29 SRGN GABARAP CD22 CTSS COL6A2 DHX15 CD2AP SQOR MGA PRMT5 MAX SF3A1
HIPK1 CSTF2T CD3D TMIGD1 AHCYL2 H1-3 AIMP1 MDH1 HVCN1 ASCC3 NFE2L1 CD79A HSPD1 CD19 XPO1 RGPD4 COL6A1 TRIOBP QRICH1 IFNGR1 GHSR FBN1 C5orf51 RUBCN WAC
IDH2 ZDHHC16 SPINK4 XPNPEP2 CMPK1 DENND2D TSPAN3 KLHL24 BLNK PRKD3 BAZ1B EXOC2 SLC31A1 NT5C2 PXK PTPRC STAT3 CPNE1 HMGB1 IGBP1 STAT1 DOCK2 ERG NUDT4 ZC3HAV1
PLOD2 ITSN2 RPS6 GLTP RAE1 ESD AP1S2 ARNT METAP2 FOXK2 CTNNB1 JOSD1 TSPAN1 TGFBR2 PHF11 SLC38A2 CALM1 HIF1A LGMN A0A5G2QBT0_PIG PNP PUM2 PPP1R12A SFT2D1 MARF1
CTSZ BNIP3L DYRK1A TLE4 DENND4A INO80D POLH ssc-miR-202-5p SRSF3 ERP44 MSL3 BCLAF1 ST6GAL1 AP3M1 CDC73 USP34 FRYL ETS1 CD86 EXOC1 TPI1 COPG1 A0A5G2QKX6_PIG DENND1B APLP2
TNRC6A PRRC2A UBE4A PCBP1 FNBP1 UCHL5 BZW1 DPY30 NDUFA12 STK17B B4GALT1 WSB1 RBM39 PLCG2 ARL6IP6 ACSL4 ANP32A SLA-2 GTF2A2 ALDH9A1 TET2 F1STV2_PIG RCC2 UGDH SLA-6
CES3 EIF4G3 HNRNPDL TRAK1 MNDA TCP1 CACUL1 SET PHF20L1 OXA1L PDHA1 SEL1L LARP1 TRAPPC6B ABCB7 PDIA4 COL3A1 SLC44A1 HACD3 FHL1 CD53 GREM1 PPT2 ACTG2 NOP58
WNK1 ADD3 SLAIN2 CSTB ARID2 SLC30A6 VDAC3 MBNL1 GGN MCM2 CMAH HNRNPL RC3H2 VCP RHBDD2 TPCN1 PPP1CB LGALS4 UBA1 SDHA PLXNC1 IST1 MAPK1 TAGLN TPD52
EIF4A2 CDIPT SMAP2 COX7A2L NAA25 BRCA1 CCNG1 MAGT1 TAOK3 TRRAP MAPRE1 PSENEN STK17A PFKFB3 SLC7A9 GPX2 ANKRD52 POLR2A KRTCAP2 HSPA5 ANXA11 GJA1 PIK3C3 MYBL2 PHYH
SDC4 RHOH PTPN11 MMADHC RPRD2 PRORP RABGAP1L DKC1 CPSF3 FHIP2A ARHGAP5 SMAD4 MPZL1 CD9 PSME1 BAZ1A NUGGC ARRB2 XPNPEP1 ARF1 GFPT1 MPHOSPH9 SZRD1 COPS2 TAF9B
PIK3R1 RBMX MIR328 KHDC4 TACC1 ND4L RNPS1 C4A GSR STAU2 NXF1 EIF5 MTF2 MAP3K1 IRAG2 HNRNPA2B1 CD2 RB1CC1 BRD2 STRADB PSME3 PRP4K KDM6A CDK4 CYBRD1
ATP1A1 CEACAM18 SLC35G1 MYH11 CUL1 ACTG1 OTUD5 SDCBP CEP85 EPRS1 ATXN1 SH3KBP1 CYLD RIGI PBX2 ATP5MC2 PPP3CA ZNF644 RANBP1 EXOC4 KPNB1 TSLIG3A TUBB USF1 HNRNPUL1
SOS2 KIF2A C1orf112 STX7 CCAR1 NAA50 BACH2 BUB3 ECPAS U2SURP RRAGA MED13 SPARC SRSF11 RUNX3 SELENOF CNOT6L ARHGEF2 ZC3H13 SKP2 GPAT4 GNA13 ITM2B MED6 ssc-miR-181d-5p
REG4 ZCCHC7 UBA3 NACA SLC2A3 MAP3K7 SLAMF6 CLTC ABCE1 ARPC1A SAT1 TSC22D1 SYNJ2BP DPP4 SRSF2 CCDC50 CKMT1A LTA4H UCHL3 CCT3 SLC1A1 TAP1 PABPN1 SSB ATAT1
XPO6 NUCKS1 LOC100152536 ATF6 PFN1 ACTR10 NCKAP1L MUC2 HSP90AA1 USP4 SERBP1 SLA-DQA EIF3H AFTPH PCBP2 TPM2 CLDND1 CDC42 HPSE UCP2 AICDA TM9SF3 SRRM2 ATF7IP TAF2
ANKRD44 TPR LCP1 RASGRP1 GOT2 RACK1 CD47 SLC26A3 TLR2 ACTC1 GNG2 CELF2 VIL1 DPM1 LOC100127131 NFIB GPCPD1 SUMO2 CSNK2A1 GANAB TAF1 NDUFV2 ZBTB44 CLEC2D DYNLRB1
CNGB1 RCSD1 DCTPP1 TMEM131L SLC7A7 C16orf72 SRSF7 ACSS1 RBBP7 MLEC ACTR1A CD84 LGALS9 SMC4 NCK2 CSTF1 SLC5A1 LIMA1 MX1 EBF1 BASP1 EAF2 KDM5C ARID1A BPNT1
PRDM2 NR1I2 SLC4A4 PRPF8 BCL6 RAPGEF1 HOOK3 CHD8 MRPL17 BRI3BP COX6A1 EGLN3 CYFIP2 ND3 EIF4G1 ATRX PEPD RAB7A PDIA6 SHOC2 PTDSS1 ARRDC4 COPZ1 P4HA1 DDOST
SLC30A9 MYL12A FLNB SYNCRIP MBNL3 PRRC2C ENO1 GOLPH3L DTNB SRI PTEN STX17 CXCR5 LOC100513868 RANBP9 CD164 SF3A3 ATP1B1 ECE2 POLDIP3 SQLE ADNP LOC100158069 NAP1L1 TPM1
HACD2 AOC1 BAZ2B ABHD2 BANK1 HHEX ZBTB38 CLOCK CYB5B QKI DBNDD2 BBX ARFGAP3 ODF2 G3BP1 ASXL2 PRDX1 TOP1 LPCAT3 THRAP3 MED12 HSP90AB1 SLC44A4 EIF2A MTDH
PPP6C LYST HNRNPC CCDC6 EXOSC7 LAMC1 PRKAR1A ABI1 MSN ZNF207 HTRA1 CAV1 ANKRD10 GOSR1 LOC100520273 BIRC6 SPP1 GLUD1 MYO1D VEZF1 H2AC21 ZNF652 TTC13 DCN FAXC
RC3H1 BCL7C OAS2 CDCA7 PKN2 PRCP TXN UVRAG VCL ENPEP PLK1 LENG8 NDUFS4 H2AW EEF1B2 C1QA CCDC25 KLF5 ATP2A3 BCL2L11 CCNB1 DCTN4 SUCLG1 CNIH4 USP25
ABCG2A RAD23B MYADM DCAF7 FUBP1 ACLY NDUFB8 YWHAQ ANKRD13A MKLN1 F1S4M2_PIG AKAP13 TAOK1 ANKRD9 CPSF6 YWHAG EIF3K CCND2 ADAMDEC1 TSN CFH GOLGA7 DAD1 ATP6V1A HNRNPK
C2 DIMT1 CPPED1 GNAI3 RPS24 PSMB6 RGS5 AGFG1 INPP5D PARG WIPF1 PPIL3 SLK PGM5 RNF146 MED28 NKRF COPA LOC100519675 NR2C2 YPEL5 UBE2K MAB21L3 UBAP2 SLC13A1
TP53INP1 RPS9 CSNK2A2 UQCRC2 PGK1 SUZ12 IVNS1ABP FAM3B KMO ZFP36L1 DDX17 SREBF2 OLFM4 ATXN2 LOC100739719 RFC3 R3HDM2 HMBOX1 PSMA4 ZBTB22 SORBS2 ATP5F1B SERTAD2 PCLAF LRCH4
POU2F1 GALK2 KLHL28 RPS12 KIF5B ARFGEF2 MDH2 ANKIB1 CALD1 RPS27 SLC35A5 PCMTD1 CD48 KCMF1 SPCS2 AIDA LMBRD2 ARPC1B SLA-DQB1 PPP4R2 NR1H4 KARS1 USP7 CYTH1 SP1
CETN2 RTN3 ATP5IF1 FBXL20 CCNT2 ACP5 IKZF2 QDPR ARF6 FH MOB1B PPWD1 LUM TBC1D5 FLOT1 C7 PGAP1 NUP85 PCNA STT3A ARCN1 VIM LRCH1 NRAS CTSB
CTSH PDE8A ELF1 LOC100622780 EPB41L4B ATG4A BYSL PAPOLA AFF2 PGAM1 TAB2 PPP4R3A PPIA PPA1 A0A5G2QCF0_PIG DROSHA SERP1 RABEP1 KRT20 TEAD1 PAX5 NELFCD LOC100515348 EIF5A ANXA4
PPM1B ATP5F1A DIPK1A ACO2 NSD3 SBNO1 OGT PPT1 SMG7 SORL1 ZDHHC6 IL2RG FUT8 KDM2A WBP11 HMGCS1 RNF10 TPX2 TCEA1 CCDC186 SMC3 LOC100624650 CLU GDI2 MAL2
PRKCA C6 SLC5A8 HSP90B1 NCOA3 WDR82 CSDE1 PDIA3 SMARCA5 SLC15A2 PKIG CDK19 FUS RPL10A IFI30 YEATS2 TMED2 SOD1 RPS5 APEX1 DEGS1 CDC27 MED13L SLC3A2 DDR1
PIP4K2A UBB SLC6A8 ZAR1 NFE2L2 MEA1 ATAD1 ARPC5L PDCD1LG2 FEM1B HSD17B8 RAN ADGRG7 ACTA2 LDHB NCOA1 CUL3 GSK3B PTBP3 ITPR2 THOC2 PNISR UBAP2L PARP14 NLK
TXNIP PRKAR2A PIK3AP1 SELENOP IDE MACF1 CLCN3 PABPC1 ILRUN TOP2A PRRX2 EPB41 CD37 FABP6 RAB10 EWSR1 PHIP TOMM22 NUFIP2 SLA-11 CDC45 ANTXR2 ANXA2 ETV6 FBXO21
NBR1 RMND5A MBD2 SI REG3G MYBL1 DRAM2 PI4KA SEC31A STIL FDFT1 TUBA4A PLP2 STAT2 GET4 APMAP MAN1A2 CNOT1 PPP2R1B CAP1 ZC3H7A COL6A3 ALG11 LOC100517166 PPP1R2
VAPB I3LBH4_PIG ERGIC2 MAOA DOCK8 ZBTB17 RNF4 ARPC5 TM4SF4 TYMS DNAJA2 SH2B3 CD79B LY6G5B RBL1 SP3 ssc-miR-150 SRPRA TRA2B RPL36AL CFLAR TRAM1 JMJD1C ATF4 LGALS8
UBLCP1 FCHSD2 F11R LGALS2 MCL1 FCGRT H2AZ1 IQGAP1 MYL9 TXNDC15 SPARCL1 IKZF3 DHFR SGPL1 FERMT2 C3 PNRC2 PPP3CB KLF12 ARVCF PDCD6IP OGA MSMO1 SYNPO2 GNAI2
ATP8 IPO5 MFGE8 ARPC4 GP2 HMGN4 FBXL5 SLC29A1 LOC100157285 SURF4 ZC3H14 TIAL1 A0A287BDP1_PIG ITM2C PPP4R3B SF3B1 RALBP1 PPM1A RAB2A TMEM59 SF3B3 USP24 PNRC1 SNU13 UBR4
MAPK1IP1L TMED10 SLC25A3 AP1G1 TMEM9B DDX6 FCRLA MDM2 STAM2 MORF4L1 FOXO3 TNFRSF1B SCARB2 ABI3BP RPL12 CLCA1 MEF2D MGAT4A ACTN4 RPSA ZMAT2 COL1A2 CHP1 NF1 PI3
NDRG1 HCLS1 CCT4 PIAS1 SLC16A10 SAP18 CCNI EPS15 PPP2R1A RPL14 KRT8 USP9X VPS26A BTAF1 MRPL49 ADAM19 ISG12(A) NCAPG2 TMC5 EIF3L CYP3A22 KMT2E ABHD16A PSAP CBL
ZZEF1 RALGAPB RNF38 SPTLC2 RAB5A FCN2 AGPS RPL19 LAPTM4A GHITM KMT2A AKR1A1 PITPNB TMEM131 RPL5 MRPS10 RRM2B LOC100521743 PLPP1 STIM1 IL6ST DNAJC10 DAZAP2 STAG2 GIT2
GLG1 CCL19 UBD AURKA PTP4A1 POLR2F NCOA6 CLINT1 PLS1 SLC10A2 ST13 LOC106504368 CRLF3 RAB14 STRN C1QB RPL6 SRF PSMB1 MICU2 UBE2L3 ATF6B ANKRD17 CXCL12 EIF6
DES TBL1XR1 CDS2 PSMB4 NUP210 YWHAH ATP5PB ATP11B MAPRE2

Genes annotated directly: confidence 1, Array (4312):
A0A286ZHX0_PIG, A0A286ZS34_PIG, A0A287ATV8_PIG, A0A287B5Q2_PIG, A0A287B6B5_PIG, A0A287B8J8_PIG, A0A287BGX5_PIG, A0A287BQ31_PIG, A0A5G2QDW9_PIG, A0A5G2QE41_PIG, A0A5G2QED1_PIG, A0A5G2QSM7_PIG, A0A5G2R0P8_PIG, A0A5G2RBJ3_PIG, A0A5G2RNA6_PIG, A1CF, A2M, AAAS, AAGAB, AAK1, AAMP, AAR2, AARS1, AASDH, AATF,
ABAT, ABCA5, ABCA7, ABCB1, ABCB10, ABCB8, ABCB9, ABCC1, ABCC10, ABCC2, ABCC9, ABCF1, ABCF3, ABCG5, ABCG8, ABHD12, ABHD13, ABHD3, ABHD5, ABHD6, ABR, ABRACL, ABRAXAS2, ABTB3, ACAA2,
ACACA, ACADM, ACADS, ACADSB, ACADVL, ACAT1, ACAT2, ACBD3, ACER3, ACIN1, ACO1, ACOT9, ACOX1, ACP1, ACP2, ACP6, ACSF2, ACSL1, ACSL3, ACSS3, ACTL6A, ACTN1, ACTR1B, ACTR3B, ACTR8,
ACVR1, ACVR1B, ACVR2B, ACY1, ADAM10, ADAM9, ADAMTS10, ADAMTS13, ADAMTS6, ADAMTS9, ADAMTSL3, ADAP2, ADAR, ADCK5, ADCY5, ADCY9, ADCYAP1R1, ADD1, ADGB, ADGRA2, ADGRD1, ADGRE5, ADGRG1, ADGRG5, ADGRG6,
ADGRL1, ADGRL2, ADH5, ADIPOR2, ADK, ADNP2, ADO, ADSL, AEBP2, AFDN, AFF4, AFG1L, AFG2A, AGA, AGAP2, AGK, AGL, AGO1, AGO2, AGO4, AGPAT1, AGPAT2, AGPAT3, AGPAT4, AGPAT5,
AGR2, AHCTF1, AHCY, AHCYL1, AHI1, AHNAK, AHNAK2, AHR, AIF1, AIFM1, AIFM2, AIG1, AK2, AKAP10, AKAP11, AKAP12, AKAP17B, AKAP9, AKIRIN1, AKR1B1, AKR7A2, AKTIP, ALAS1, ALCAM, ALDH18A1,
ALDH2, ALDH3A2, ALDH6A1, ALDOB, ALG10, ALG13, ALG3, ALG5, ALG6, ALG8, ALKBH5, ALKBH6, ALMS1, ALOX5, ALPK1, ALS2, AMD1, AMDHD2, AMMECR1, AMOT, AMOTL1, AMT, AMZ2, ANAPC10, ANAPC13,
ANAPC16, ANAPC2, ANAPC4, ANAPC5, ANAPC7, ANG, ANGEL1, ANK1, ANK2, ANKFY1, ANKLE2, ANKRD12, ANKRD13C, ANKRD16, ANKRD27, ANKRD28, ANKRD34C, ANKRD40, ANKRD49, ANKRD50, ANKRD60, ANLN, ANO10, ANO6, ANO9,
ANP32E, ANTXR1, ANXA5, ANXA6, ANXA7, AP1B1, AP2A1, AP2B1, AP2M1, AP3S2, AP4E1, AP4S1, AP5S1, AP5Z1, APAF1, APBB2, APCDD1L, APEH, APEX2, APH1A, APOA1, APOA4, APOB, APOBEC3B, APOD,
APOE, APPBP2, APPL2, AQP8, ARAF, ARAP2, AREL1, ARF5, ARFGEF1, ARFGEF3, ARFIP1, ARG2, ARGLU1, ARHGAP11A, ARHGAP12, ARHGAP15, ARHGAP17, ARHGAP21, ARHGAP25, ARHGAP30, ARHGAP31, ARHGAP32, ARHGAP4, ARHGAP42, ARHGAP45,
ARHGDIB, ARHGEF1, ARHGEF12, ARHGEF17, ARHGEF26, ARHGEF3, ARHGEF39, ARHGEF6, ARHGEF9, ARID1B, ARID4A, ARID4B, ARID5B, ARIH2, ARL1, ARL15, ARL2, ARL2BP, ARL6IP5, ARL8B, ARMC1, ARMCX2, ARMCX3, ARMH3, ARPC3,
ARPIN, ARRB1, ARSA, ARSL, AS3MT, ASAH1, ASAP1, ASAP2, ASB1, ASB13, ASB3, ASB6, ASB7, ASCC1, ASCC2, ASF1A, ASF1B, ASH1L, ASH2L, ASIC1, ASPDH, ASPHD2, ASPM, ASPNAT, ASS1,
ASTE1, ASXL1, ATAD2, ATAD2B, ATE1, ATF2, ATF3, ATF7, ATG13, ATG2B, ATG3, ATG4C, ATG5, ATG7, ATIC, ATL2, ATN1, ATOSA, ATP10B, ATP10D, ATP11C, ATP13A3, ATP1A4, ATP1B3, ATP23,
ATP2B3, ATP2B4, ATP2C1, ATP5F1E, ATP5MC3, ATP5MF, ATP5PO, ATP6AP2, ATP6V0A2, ATP6V0C, ATP6V0D1, ATP6V1B2, ATP6V1C1, ATP6V1E1, ATP6V1G2, ATP7A, ATP8B1, ATP9A, ATP9B, ATPAF2, ATR, ATRAID, ATRN, ATRNL1, ATXN1L,
ATXN3, ATXN7, ATXN7L1, ATXN7L3, AUH, AUP1, AURKB, AUTS2, AVEN, AZI2, B3GALNT2, B4GALNT2, B4GALT3, B4GALT5, B4GAT1, BABAM1, BABAM2, BACE2, BACH1, BAG2, BAG3, BAG5, BAIAP2L1, BAIAP2L2, BANP,
BARD1, BAX, BAZ2A, BBC3, BCAS1, BCAS3, BCAT1, BCAT2, BCKDK, BCL11A, BCL11B, BCL2L1, BCL2L13, BCL2L15, BCL7A, BCL9, BCL9L, BCLAF3, BCOR, BCR, BDH2, BDP1, BECN1, BFAR, BHLHE40,
BHLHE41, BICC1, BICDL1, BICRAL, BID, BIN1, BLM, BLOC1S2, BLTP1, BLTP3A, BLZF1, BMP2K, BMP3, BMP4, BMP5, BMP7, BMPR1A, BMPR2, BMS1, BNC2, BNIP2, BNIP3, BOC, BOD1L1, BPI,
BPNT2, BRD10, BRD3, BRD4, BRD7, BRICD5, BRIX1, BRK1, BROX, BRPF1, BSCL2, BSDC1, BTBD1, BTBD3, BTBD7, BTBD9, BTC, BTD, BTG1, BTNL2, BTRC, BUB1B, BUD13, C11orf52, C11orf54,
C12H17orf75, C12orf29, C12orf4, C14H12orf43, C14orf119, C15orf48, C18orf25, C1GALT1, C1orf115, C1orf131, C1orf198, C1orf21, C1orf210, C1orf53, C1orf74, C1QC, C1QL4, C1QTNF1, C1QTNF2, C1QTNF6, C20orf194, C2CD5, C2orf76, C4BPA, C4H1orf162,
C5, C5orf24, C6orf62, C6orf89, C7orf25, C8orf37, C8orf82, C9orf72, CA13, CAB39, CAB39L, CABIN1, CABLES1, CACHD1, CACNG4, CACNG8, CADM1, CALCOCO1, CALCOCO2, CALU, CAMK1D, CAMK2D, CAMK2G, CAMKK2, CAMTA2,
CAND1, CAP2, CAPN15, CAPN2, CAPN5, CAPN7, CAPZA1, CAPZA2, CARF, CARM1, CARNMT1, CASC3, CASD1, CASK, CASP10, CASP3, CASP8AP2, CASP9, CASTOR1, CASZ1, CATSPER2, CAVIN2, CAVIN3, CBFA2T2, CBR4,
CBX4, CBX5, CCAR2, CCDC125, CCDC127, CCDC14, CCDC149, CCDC39, CCDC43, CCDC47, CCDC66, CCDC69, CCDC71L, CCDC80, CCDC82, CCDC88C, CCDC90B, CCDC93, CCDC97, CCHCR1, CCL21, CCL4, CCL5, CCM2, CCN2,
CCNB2, CCNC, CCNDBP1, CCNE2, CCNG2, CCNH, CCNK, CCNL2, CCNT1, CCNY, CCPG1, CCR9, CCRL2, CCSAP, CCSER2, CCT2, CCT5, CCT6A, CCT7, CCT8, CD109, CD180, CD1D, CD247, CD276,
CD2BP2, CD302, CD36, CD38, CD3E, CD3G, CD4, CD40, CD44, CD58, CD59, CD63, CD68, CD69, CD72, CD80, CD83, CD8A, CD99L2, CDAN1, CDC14A, CDC20, CDC25A, CDC25B, CDC26,
CDC42BPA, CDC42EP3, CDC42SE1, CDC5L, CDC6, CDC7, CDCA2, CDCA7L, CDCP1, CDH11, CDH17, CDK1, CDK10, CDK12, CDK13, CDK16, CDK18, CDK20, CDK2AP1, CDK5RAP2, CDK5RAP3, CDK6, CDK7, CDK8, CDK9,
CDKAL1, CDKL5, CDKN1B, CDKN2A, CDKN2AIP, CDKN2B, CDKN2C, CDKN3, CDS1, CDYL, CEBPA, CEBPD, CEBPG, CEBPZ, CELSR1, CENATAC, CENPA, CENPC, CENPE, CENPF, CENPI, CENPK, CENPM, CENPP, CENPW,
CEP104, CEP164, CEP192, CEP20, CEP295, CEP350, CEP43, CEP57, CEP85L, CEP95, CERS2, CERS5, CERS6, CES1, CFAP97, CFB, CFI, CFTR, CHCHD2, CHCHD3, CHD1, CHD1L, CHD2, CHD4, CHD6,
CHD7, CHEK1, CHGA, CHI3L1, CHIC1, CHIC2, CHM, CHMP2A, CHMP2B, CHMP3, CHMP4A, CHMP4B, CHMP4C, CHMP5, CHN2, CHORDC1, CHPF2, CHPT1, CHRDL1, CHST10, CHST11, CHST15, CHST2, CHST3, CHSY1,
CHUK, CHURC1, CIAO1, CIAO2B, CIB1, CIC, CIDEB, CIITA, CILK1, CINP, CITED1, CITED2, CIZ1, CKAP2, CKAP2L, CKB, CKM, CLASP2, CLASRP, CLDN3, CLDN4, CLEC16A, CLEC2B, CLIC4, CLIC5,
CLIP1, CLK1, CLK2, CLMB, CLMN, CLMP, CLN5, CLN6, CLNS1A, CLPB, CLPTM1, CLPTM1L, CLPX, CLRN3, CLSPN, CLSTN1, CLUH, CMAS, CMBL, CMIP, CMKLR1, CMPK2, CMTM6, CMTR1, CNDP2,
CNIH1, CNN3, CNNM2, CNNM3, CNOT11, CNOT3, CNOT4, CNOT7, CNP, CNPPD1, CNPY3, CNR2, CNRIP1, CNST, CNTF, CNTLN, COA4, COBLL1, COG1, COG2, COG4, COG5, COG6, COG7, COG8,
COL11A2, COL12A1, COL14A1, COL18A1, COL22A1, COL2A1, COL5A1, COL5A2, COL6A5, COL8A1, COMMD1, COMMD4, COMMD8, COMT, COPB2, COPG2, COPS3, COPS4, COPS5, COPS7A, COPS8, COPZ2, COQ10B, COQ2, COQ4,
COQ5, COQ6, COQ9, CORO1C, CORO2A, COX10, COX15, COX17, COX4I1, COX5B, COX6B1, COX7A2, COX7C, CPD, CPE, CPEB2, CPEB3, CPEB4, CPED1, CPLX1, CPNE3, CPOX, CPS1, CPSF2, CPSF4,
CPT1B, CRACD, CRAMP1, CRAT, CRB2, CRBN, CREB1, CREB3, CREB3L2, CREB5, CREBBP, CREBRF, CREBZF, CREG1, CREM, CRHR1, CRIM1, CRKL, CRTC2, CRYBB3, CRYBG1, CRYL1, CRYZ, CRYZL1, CSDC2,
CSF2RB, CSF3R, CSGALNACT2, CSK, CSNK1G1, CSNK1G2, CSRNP1, CSRP2, CST3, CSTF3, CTDNEP1, CTDSP2, CTDSPL, CTIF, CTNNBL1, CTPS2, CTRC, CTSA, CTSO, CTTNBP2NL, CUEDC2, CUL2, CUX2, CWC22, CWC25,
CWF19L1, CWF19L2, CXADR, CXCL13, CXCL16, CXCR4, CXorf21, CXXC1, CYB5A, CYC1, CYGB, CYP21A1, CYP2A19, CYP2D6, CYP2J34, CYP51A1, CYRIA, CYRIB, CYSLTR1, CYTH2, CYTH4, CYTIP, CZIB, DAAM1, DAAM2,
DAB1, DAB2, DACT2, DAG1, DAGLA, DALRD3, DAPP1, DARS1, DAZAP1, DBF4, DBT, DCAF1, DCAF11, DCAF12, DCAF17, DCAF6, DCAF8, DCHS1, DCP1A, DCP1B, DCT, DCTD, DCTN1, DCTN5, DCUN1D3,
DCUN1D5, DDAH1, DDHD1, DDHD2, DDIT3, DDR2, DDX1, DDX10, DDX18, DDX20, DDX21, DDX24, DDX28, DDX3X, DDX42, DDX47, DDX50, DDX52, DDX54, DDX60, DECR1, DECR2, DEDD, DEF8, DELE1,
DENND10, DENND1A, DENND4C, DENND5A, DENND6A, DEPDC1B, DEPDC5, DERL1, DERL3, DESI1, DESI2, DET1, DFFA, DGAT1, DGCR2, DGCR8, DGKA, DGKD, DGKE, DGKH, DGKQ, DGUOK, DHDDS, DHRS3, DHRS7,
DHX16, DHX32, DHX35, DHX37, DHX58, DIABLO, DIAPH2, DIAPH3, DICER1, DIP2B, DIP2C, DISP1, DIXDC1, DKK2, DLAT, DLD, DLG1, DLG5, DLGAP4, DLGAP5, DLL1, DLST, DMPK, DMTF1, DNAAF2,
DNAJA1, DNAJB11, DNAJB2, DNAJB3, DNAJB4, DNAJB5, DNAJB9, DNAJC1, DNAJC13, DNAJC14, DNAJC16, DNAJC2, DNAJC3, DNAJC7, DNAJC8, DNAJC9, DNASE1L1, DNASE1L3, DNMBP, DNMT3B, DNTTIP2, DOC2A, DOCK1, DOCK10, DOCK11,
DOCK5, DOCK7, DOCK9, DOK1, DONSON, DOP1A, DPAGT1, DPCD, DPEP1, DPF2, DPH5, DPP6, DPP7, DPP8, DPP9, DPT, DPY19L3, DPYD, DPYSL2, DR1, DRAXIN, DRG1, DSG2, DSP, DTD1,
DTL, DTNA, DTNBP1, DTX3L, DUOX2, DUSP1, DUSP10, DUSP11, DUSP12, DUSP16, DUSP18, DUSP2, DUSP5, DXO, DYNC1I2, DYNC1LI1, DYNC1LI2, DYNLL1, DYNLL2, DYNLT1, DYRK1B, DYRK3, E2F3, E2F4, EAPP,
EBAG9, EBF3, EBNA1BP2, ECE1, ECH1, ECHDC1, ECHDC2, ECI2, ECM1, ECRG4, EDC3, EDC4, EDDM3B, EDEM3, EDF1, EDNRB, EDRF1, EED, EEF1AKMT3, EEF1D, EEF2, EEFSEC, EEIG2, EFCAB14, EFL1,
EFNA1, EFR3A, EFTUD2, EGFL8, EGFR, EGLN1, EHBP1, EHD1, EHD4, EHHADH, EHMT2, EI24, EIF1, EIF1AD, EIF1AY, EIF1B, EIF2AK2, EIF2AK3, EIF2B1, EIF2B2, EIF2B5, EIF2D, EIF2S1, EIF3A, EIF3D,
EIF3E, EIF3I, EIF3J, EIF4A3, EIF4E, EIF4E3, EIF4EBP1, EIF4ENIF1, EIF5B, ELF2, ELF4, ELL, ELL3, ELMO2, ELN, ELOA, ELOB, ELOVL1, ELP1, ELP2, ELP3, EMC1, EMC2, EMC3, EMC4,
EMC8, EMG1, EML4, EMP2, EMP3, EMSY, EN2, ENAH, ENG, ENOPH1, ENPP1, ENPP2, ENPP4, ENSA, ENTPD1, ENTPD4, ENTPD5, ENTPD6, ENTPD7, EOGT, EP300, EP400, EPAS1, EPB41L1, EPB41L2,
EPB41L3, EPC1, EPC2, EPCAM, EPG5, EPHA4, EPHA5, EPHB2, EPHX1, EPHX2, EPS8, EPS8L3, ERAL1, ERBB3, ERBB4, ERC1, ERCC6, ERCC6L2, ERCC8, ERGIC1, ERGIC3, ERH, ERI2, ERI3, ERLEC1,
ERLIN2, ERMP1, ERO1A, ERO1B, ERP29, ESCO1, ESCO2-2, ESF1, ESS2, ESYT1, ESYT2, ETFA, ETFB, ETFDH, ETS2, ETV3, EVI2B, EVL, EXO1, EXOC5, EXOC6B, EXOC7, EXOSC10, EXOSC2, EXOSC4,
EXOSC6, EXOSC8, EXOSC9, EXPH5, EXT1, EXTL3, EYA1, EYA3, F10, F1RHI4_PIG, F1RIK6_PIG, F1RJS7_PIG, F1RNZ2_PIG, F1RW79_PIG, F1RXG7_PIG, F1S0K0_PIG, F1SCQ0_PIG, F1SDC8_PIG, F1SF13_PIG, F8, F8A1, FA2H, FAABTP, FABP2, FADS6,
FAF1, FAIM2, FAM102A, FAM114A2, FAM117B, FAM120A, FAM120B, FAM120C, FAM135A, FAM13A, FAM168A, FAM171B, FAM174B, FAM185A, FAM199X, FAM204A, FAM20B, FAM3C, FAM53B, FAM76A, FAM76B, FAM89A, FAM8A1, FANCI, FANK1,
FAR1, FAR2, FARSB, FAS, FASTKD4, FAT3, FBH1, FBLN1, FBP1, FBRSL1, FBXL19, FBXL3, FBXL4, FBXO11, FBXO28, FBXO3, FBXO30, FBXO32, FBXO33, FBXO40, FBXO42, FBXO5, FBXO7, FBXO8, FBXO9,
FBXW11, FBXW4, FBXW5, FCAMR, FCER1G, FCF1, FCGBP, FCGR2B, FCHO2, FCMR, FCN1, FEN1, FEZ2, FGD1, FGD3, FGD4, FGD6, FGFR1OP2, FGFR2, FGFR3, FGL2, FGR, FHL3, FHOD3, FICD,
FIP1L1, FKBP10, FKBP15, FKBP4, FKBP5, FLNC, FLRT2, FLRT3, FLT1, FLT3, FLVCR1, FMNL2, FMO5, FMOD, FMR1, FNBP1L, FNDC3B, FOXJ3, FOXM1, FOXN2, FOXN4, FOXO4, FOXP2, FOXP3, FOXP4,
FOXQ1, FPGS, FRAS1, FRMD4A, FRMD6, FRRS1, FRS2, FRY, FUCA1, FUCA2, FUNDC1, FUNDC2, FURIN, FXR1, FXYD5, FXYD6, FYB1, FYRD1, FYTTD1, FZD4, FZD5, FZD7, G2E3, GAB1, GAB2,
GABARAPL2, GABBR1, GABPB1, GAK, GAL3ST1, GALM, GALNS, GALNT1, GALNT10, GALNT2, GALNT7, GALR3, GALT, GAMT, GAN, GAP43, GAPVD1, GARRE1, GARS1, GART, GAS2L3, GATA3, GATA5, GATA6, GATAD1,
GATC, GBA1, GBA2, GBF1, GBP2, GCA, GCLC, GCLM, GCN1, GCSAM, GDAP2, GEMIN5, GEN1, GFM1, GFRA1, GFUS, GGA1, GGA2, GGA3, GGACT, GGCX, GGNBP2, GGT7, GGTA1, GHRHR,
GID8, GIGYF1, GIMAP6, GINM1, GK, GLA, GLB1L, GLCCI1, GLCE, GLIPR1, GLIPR2, GLIS2, GLIS3, GLMN, GLO1, GLRX5, GLS, GLT8D1, GLUL, GLYCTK, GLYR1, GM2A, GMCL1, GMDS, GMFG,
GMNN, GMPPA, GMPR2, GNA12, GNAI1, GNAZ, GNB2, GNB5, GNG10, GNL2, GNL3, GNL3L, GNPTAB, GNPTG, GOLGA1, GOLGA3, GOLGA4, GOLIM4, GOLM1, GOLM2, GOLT1B, GON4L, GOPC, GORASP1, GORASP2,
GOSR2, GP1BB, GPA33, GPAA1, GPAM, GPANK1, GPATCH2, GPATCH2L, GPBP1, GPBP1L1, GPC6, GPD1, GPER1, GPR107, GPR137B, GPR15, GPR155, GPR180, GPR183, GPR19, GPR52, GPR82, GPRIN1, GPS2, GPSM3,
GPX4, GRAMD1A, GRAMD1B, GRAMD1C, GRAP, GRB2, GRHPR, GRIA3, GRIFIN, GRIN2C, GRIPAP1, GRK5, GRN, GRSF1, GSC2, GSG1L, GSK3A, GSKIP, GSPT1, GSTA4, GSTK1, GTF2A1, GTF2B, GTF2E2, GTF2H3,
GTF2I, GTF2IRD1, GTF3C3, GTF3C4, GTF3C5, GTF3C6, GTPBP1, GTPBP2, GTPBP4, GUCA2B, GUCD1, GUCY1B1, GUSB, GYG1, GYPC, GYS1, GZMA, GZMB, H2AC20, HACE1, HADH, HADHA, HADHB, HAMP, HAND2,
HAT1, HAUS6, HBB, HBS1L, HCCS, HCFC1R1, HCFC2, HCN3, HDAC2, HDAC4, HDAC5, HDAC6, HDAC7, HDAC8, HDAC9, HDDC3, HDGF, HDGFL3, HDHD2, HEATR1, HEATR5A, HEATR5B, HECA, HECTD1, HECTD2,
HECTD3, HELLS, HELZ, HEMK1, HEPACAM2, HEPH, HERC1, HERC2, HERC4, HERC6, HES7, HEXD, HEXIM2, HGSNAT, HHAT, HHIP, HHLA2, HIBADH, HIC2, HIF1AN, HIGD1A, HIGD2A, HINT1, HIP1, HIP1R,
HIPK4, HIRA, HIVEP1, HIVEP2, HLA-DOB, HLCS, HLTF, HM13, HMBS, HMCES, HMG20A, HMGB2, HMGXB4, HMOX2, HNF1B, HNF4A, HNRNPAB, HNRNPD, HNRNPH3, HOPX, HP, HP1BP3, HPGD, HPS1, HPS3,
HPSE2, HRH4, HS1BP3, HS2ST1, HS6ST1, HS6ST2, HSD17B10, HSD17B12, HSD17B4, HSDL2, HSF2BP, HSF4, HSPA13, HSPA14, HSPB6, HSPB8, HSPBAP1, HSPE1, HSPH1, HUS1, HYCC1, HYCC2, HYI, HYKK, HYOU1

Term: ileum
The last division of the small intestine extending between the jejunum and large intestine.
Identifier: BTO:0000620
Parent terms: part of small intestine; part of ileocecum
